# GO0051973 positive regulation of telomerase activity

Organism: Homo sapiens
Source: miEAA, miRWalk GO mature

microRNAs (7):
hsa-miR-106b-3p hsa-miR-124-3p hsa-miR-192-5p hsa-miR-215-5p hsa-miR-24-3p hsa-miR-324-5p hsa-miR-455-3p
